Gene list: GOBP_BEHAVIORAL_RESPONSE_TO_COCAINE
Species: Mus musculus
Database: MSigDB 2026.2.Mm, GO biological process
Description: behavioral response to cocaine
Exact source: GO:0048148

Members (25):
- Adra1b (adrenergic receptor, alpha 1b)
- Bdnf (brain derived neurotrophic factor)
- Cartpt (CART prepropeptide)
- Cdk5 (cyclin dependent kinase 5)
- Crebbp (CREB binding protein)
- Crhr1 (corticotropin releasing hormone receptor 1)
- Drd1 (dopamine receptor D1)
- Drd2 (dopamine receptor D2)
- Drd3 (dopamine receptor D3)
- Drd4 (dopamine receptor D4)
- Ehmt2 (euchromatic histone lysine N-methyltransferase 2)
- Fadd (Fas associated via death domain)
- Fosb (Fos B proto-oncogene, AP-1 transcription factor subunit)
- Homer1 (homer scaffolding protein 1)
- Homer2 (homer scaffolding protein 2)
- Htr2a (5-hydroxytryptamine (serotonin) receptor 2A)
- Mapre3 (microtubule-associated protein, RP/EB family, member 3)
- Nos1 (nitric oxide synthase 1, neuronal)
- Oprk1 (opioid receptor, kappa 1)
- Oprl1 (opioid receptor-like 1)
- Parp1 (poly (ADP-ribose) polymerase family, member 1)
- Ppp1r1b (protein phosphatase 1, regulatory inhibitor subunit 1B)
- Sdk1 (sidekick cell adhesion molecule 1)
- Slc6a4 (solute carrier family 6 (neurotransmitter transporter, serotonin), member 4)
- Snca (synuclein, alpha)
